Organism: Drosophila melanogaster
Source: FlyBase phenotype annotations (phenotypic class, or the anatomical structure affected)

Genes whose perturbation gives this phenotype (1):
- disco (disconnected): disco<1> (absent, larval stage) PMID:36135799

Phenotype: lamina wide-field 1 neuron
A lamina wide-field neuron that has a main projection that ascends via the first optic chiasm into the lamina where it is restricted to a single column for most of its length before making wide-field arborizations in the distal lamina. These neurons also arborize on the distal surface of the medulla in a circular field of about 20 columns. Several linking fibers from this arborization descend into M4 where they form a wide arborization field covering about 30-40 columns (Fischbach and Dittrich, 1989; Morante and Desplan, 2008). In the lamina, it forms numerous presynaptic connections to lamina monopolar neuron L3 and lamina intrinsic (amacrine) neuron (Rivera-Alba et al., 2011).
Identifier: FBbt:00003741
Synonyms: Lawf; LaWF1; Lawf1
Parent terms: is a secondary neuron; is a lamina wide-field neuron
